Organism: Homo sapiens
Source: Enrichr library Rummagene transcription factors
Set type: gene sets mined from supplementary tables of open-access papers
Resource: https://rummagene.com/

Genes (177):
CPXM2, PODN, LTBP2, CNP, ITGB8, FXYD1, MIA, PDGFA, ANGPTL7, HEY2, HOXB7, WFDC1, GPM6B, TMEM184B, MICALL2, QKI, PLEKHB1, ICMT, F2RL2, RASGEF1C, AFAP1L2, ART3, ASPA, TSPAN15, LGI4,
PLBD1, HMCN1, COL8A1, CMTM5, HES1, PLAC9, DAAM2, LAMP1, NTM, ERBB3, COL18A1, S100A1, CD74, IL1RAP, HLA-DRB3, ECM1, APOD, GPR17, ADGRG6, ATP10B, GABBR1, SYDE1, DENND2C, HLA-DRA, LRRK2,
GRAMD2B, APOE, HLA-DRB5, LAMA2, OLFML2B, A2M, SLC1A4, SDF4, KIAA1755, SOX10, STEAP1, ACSBG1, VAT1, COX7A1, ITIH5, SPSB1, ADAMTS15, RHOQ, ATP1A2, MCAM, TSPAN11, FOLR3, PKNOX2, S100B, HIPK1,
SOX2, RFTN2, TMBIM1, SNX21, PDGFB, VWA1, MPZ, CPQ, LYST, FOLR2, MXRA8, ACSM5, DKK3, STEAP1B, CADM3, MBP, SASH1, MROH1, RASL12, TFAP2A, ST6GALNAC2, ADAM23, HABP4, FBXO44, CADM4,
ABCA8, TFAP2C, ZCCHC24, CD63, INSC, TIMP4, ABCG2, ARHGEF26, BPI, PLEKHA4, TNS1, RASSF4, DOCK1, APOC4, FABP7, PLP1, SIRPA, CDC42EP1, PTPRZ1, NRBP2, GSN, SDC3, COL28A1, HLA-DRB4, GPC1,
SPTBN1, CRYAB, EDNRB, PLPP1, GAS7, HLA-DMA, AHR, EPDR1, SHC4, ITGA7, SEMA3B, FOXS1, PLAT, FAM167B, MATN2, PMEPA1, TTYH1, CDH19, RHBDF1, FOXD3, GLI3, ABCA9, RHOC, HS2ST1, AFAP1L1,
NIBAN2, EMP1, HLA-DRB1, SOX13, MYOT, MAP1A, FST, RHOJ, SLC16A4, SOX8, SLC15A3, NGFR, DYNC1I1, PRDM16, ALDH1A1, COL9A3, ABLIM3, CAVIN3, AXL, FSTL3, KANK2, FOXF2, KIRREL1, FHDC1, OLFML2A,
TIMP3, PMP2

Gene list: PMC3721393-bjc2013326x2.xls-Neuroblastoma SOX10 Gene Sign-Gene Name SOX10
Study: PMC3721393
